Gene list: tnfsf12
Species: Homo sapiens
Database: Harmonizome dataset GeneRIF Biological Term Annotations
Description: tumor necrosis factor (ligand) superfamily, member 12. The protein encoded by this gene is a cytokine that belongs to the tumor necrosis factor (TNF) ligand family. This protein is a ligand for the FN14/TWEAKR receptor. This cytokine has overlapping signaling functions with TNF, but displays a much wider tissue distribution. This cytokine, which exists in both membrane-bound and secreted forms, can induce apoptosis via multiple pathways of cell death in a cell type-specific manner. This cytokine is also found to promote proliferation and migration of endothelial cells, and thus acts as a regulator of angiogenesis. Alternative splicing results in multiple transcript variants. Some transcripts skip the last exon of this gene and continue into the second exon of the neighboring TNFSF13 gene; such read-through transcripts are contained in GeneID 407977, TNFSF12-TNFSF13. [provided by RefSeq, Oct 2010] (NCBI Entrez Gene Database, 8742)
Set type: biological term
Association: gene-biological term associations from literature-supported statements describing functions of genes
Measurement: association by literature curation

Genes (5):
LTB, TNFSF10, TNFSF12, PDGFB, IFNG
